# protein-folding chaperone binding

Organism: Macaca mulatta
Source: Gene Ontology annotations
Aspect: molecular function
Evidence codes: IBA biological aspect of ancestor; IEA electronic annotation; ISS sequence or structural similarity

Binding to a chaperone protein, a class of proteins that bind to nascent or unfolded polypeptides and ensure correct folding or transport.

Genes annotated directly (1):
- SOD1 (superoxide dismutase 1): enables, IEA; ISS

Genes annotated directly: enables, IEA (52):
A0A5F7ZUX8, AHSA1, AHSA2, ALB, AMFR, ATP1A1, ATP1A3, BAG2, BIN1, BIRC2, CDC25A, CDC37, CFTR, CP, DNAAF6, DNAJB1, DNAJB2, DNAJC1, DNAJC10, DNAJC9, FGB, FICD, GET4, GNB5, GRN,
GRPEL1, GRPEL2, HES1, HSCB, HSPA8, HSPB6, LRP2, MLEC, PACRG, PDPN, PRKN, RNF207, SACS, SCARB2, SLC12A2, SLC25A17, SUGT1, SYVN1, TERT, TIMM10, TIMM44, TP53, TSC1, TUBA4A, USP13,
VWF, WRAP53

Genes annotated directly: enables, IBA; IEA (16):
- BAG1 (BAG cochaperone 1)
- BAG3 (BAG cochaperone 3)
- BAG4 (BAG cochaperone 4)
- BAG5 (BAG cochaperone 5)
- DNAJA1 (DnaJ heat shock protein family (Hsp40) member A1)
- DNAJA2 (DnaJ heat shock protein family (Hsp40) member A2)
- DNAJA4 (DnaJ heat shock protein family (Hsp40) member A4)
- DNAJB4 (DnaJ heat shock protein family (Hsp40) member B4)
- DNAJB5 (DnaJ heat shock protein family (Hsp40) member B5)
- DNAJB6 (DnaJ heat shock protein family (Hsp40) member B6)
- DNAJB7 (DnaJ heat shock protein family (Hsp40) member B7)
- DNAJB9 (DnaJ heat shock protein family (Hsp40) member B9)
- DNAJC3 (DnaJ heat shock protein family (Hsp40) member C3)
- FNIP2 (folliculin interacting protein 2)
- PFDN6 (prefoldin subunit 6)
- TSACC (TSSK6 activating cochaperone)

Genes annotated directly: enables, IBA (8):
UBL4A, ERP29, PTGES3, A0A1D5QRA2, HSPD1, LOC693438, STUB1, DNAJB13

Further genes annotated to more specific terms (26):
SNCA, RPS3, SPN, A0A5F7ZNA4, DNAJB14, NOD2, TTC4, BAG6, CDK1, DNAJC18, ST13, DNLZ, LOC678688, GPR37, NUP62, DNAJC2, CYP1A1, HIKESHI, PPEF2, MVD, DNAJB12, ERN1, CITED1, A0A1D5R137, CYP2E1,
PGLYRP1

Identifier: GO:0051087
Synonyms: chaperone protein binding
Parent terms: is a protein binding
Child terms with annotated genes: Hsp70 protein binding (41)
